# regulation of meiosis I

Organism: Macaca mulatta
Source: Gene Ontology annotations
Aspect: biological process
Evidence codes: IBA biological aspect of ancestor; IEA electronic annotation

Any process that modulates the rate, frequency, or extent of meiosis I, a cell cycle process comprising the steps by which a cell progresses through the first phase of meiosis, in which cells divide and homologous chromosomes are paired and segregated from each other, producing two daughter cells.

Genes annotated directly (2):
- PSMA8 (proteasome 20S subunit alpha 8): involved in, IEA
- WEE2 (WEE2 oocyte meiosis inhibiting kinase): involved in, IBA; IEA

Further genes annotated to more specific terms (1):
ZWINT

Identifier: GO:0060631
Parent terms: is a regulation of meiotic nuclear division
Regulates: regulates meiosis I
Child terms with annotated genes: regulation of meiosis I spindle assembly checkpoint (1)
